Relations of Homo sapiens RABEPK in curated interaction databases, through Pathway Commons

RABEPK interacts with AGPAT1 (HPRD) [PMID 15174051]; ANXA5 (BioGRID) [PMID 35831314]; APOA1 (HPRD) [PMID 15174051]; APOC1 (HPRD) [PMID 15174051]; APOC3 (HPRD) [PMID 15174051]; BCAR1 (BioGRID) [PMID 33001583]; BRINP1 (HPRD) [PMID 12442002]; C1QA (HPRD) [PMID 15174051]; C1QC (HPRD) [PMID 15174051]; CACNG5 (IntAct/BioGRID) [PMID 28514442, 33961781]; CALR (BioGRID) [PMID 8666824]; CFAP20 (IntAct/BioGRID) [PMID 28514442, 33961781]; CHMP1B (BioGRID) [PMID 35831314]; CLU (HPRD) [PMID 15174051]; CNMD (HPRD) [PMID 15174051]; CP (HPRD) [PMID 15174051]; CTSL (HPRD) [PMID 15174051]; DHTKD1 (BioGRID) [PMID 35831314]; DNTT (HPRD) [PMID 15174051]; FAM83C (HPRD) [PMID 15174051]; FGA (HPRD) [PMID 15174051]; FN1 (HPRD) [PMID 15174051]; FTL (BioGRID) [PMID 33961781]; GGA1 (BioGRID) [PMID 26344197]; GLUL (IntAct/BioGRID) [PMID 21988832].
RABEPK interacts with GMEB1 (BioGRID) [PMID 33961781]; GOLGA4 (BioGRID) [PMID 33961781]; HNF4A (BIND) [PMID 14988562]; IGKC (HPRD) [PMID 15174051]; KRT1 (HPRD) [PMID 15174051]; KRT16 (HPRD) [PMID 15174051]; KRT9 (HPRD) [PMID 15174051]; MACF1 (HPRD) [PMID 15174051]; MISP (IntAct/BioGRID) [PMID 28514442, 33961781]; MOCOS (HPRD) [PMID 15174051]; NLRP1 (HPRD) [PMID 15174051]; PDE4B (HPRD) [PMID 15174051]; PIKFYVE (BioGRID/HPRD) [PMID 14530284]; PLPP2 (BioGRID) [PMID 26186194]; POLR3G (HPRD) [PMID 15174051]; POR (IntAct/BioGRID) [PMID 21900206]; PRKRA (IntAct/BioGRID) [PMID 21900206]; PTPN5 (HPRD) [PMID 15174051]; QDPR (HPRD) [PMID 15174051]; RAB9A (BioGRID/HPRD) [PMID 9230071]; RIPPLY1 (BioGRID) [PMID 33961781]; SAFB2 (HPRD) [PMID 15174051]; SERTAD3 (HPRD) [PMID 15174051]; SETX (HPRD) [PMID 15174051]; SMARCD1 (BioGRID) [PMID 33961781].
RABEPK interacts with SPINDOC (BioGRID) [PMID 33961781]; ST3GAL3 (BioGRID) [PMID 33961781]; TAF1 (BIND) [PMID 12808131]; TESK1 (IntAct/BioGRID) [PMID 32707033, 33961781]; TMEM169 (BioGRID) [PMID 33961781]; TMEM98 (IntAct/BioGRID) [PMID 21900206]; TNS3 (HPRD) [PMID 15174051]; TREH (HPRD) [PMID 15174051]; TRIM55 (BioGRID) [PMID 31391242]; TRIM67 (BioGRID) [PMID 36215168]; TRIOBP (BioGRID) [PMID 33961781]; TTR (HPRD) [PMID 15174051]; TXNDC2 (HPRD) [PMID 15174051]; ZBTB33 (HPRD) [PMID 15174051]; ZYX (IntAct/BioGRID) [PMID 21900206].